GO term: xanthophyll catabolic process
Species: Gallus gallus
Database: Gene Ontology annotations
Description: The chemical reactions and pathways resulting in the breakdown of xanthophylls, oxygen-containing carotenoids.
Identifier: GO:0016124
Synonyms: xanthophyll breakdown; xanthophyll catabolism; xanthophyll degradation
Parent terms: is a carotenoid catabolic process; is a xanthophyll metabolic process
Aspect: biological process
Evidence codes: IEA electronic annotation

Genes annotated directly (1):
- BCO2 (beta-carotene oxygenase 2): involved in, IEA
